Organism: Rattus norvegicus
Source: miEAA, GO Annotations indirect mature

microRNAs (2):
rno-miR-30e-5p rno-miR-140-3p

microRNA set: receptor-mediated endocytosis (GO:0006898)
